microRNA set: spindle elongation (GO:0051231)
Species: Mus musculus
Database: miEAA, GO Annotations indirect mature

microRNAs (5):
mmu-miR-5101, mmu-miR-129-1-3p, mmu-miR-129-5p, mmu-miR-1896, mmu-miR-129-2-3p
